Dent's disease
Homo sapiens, DisGeNET, all sources

UMLS: C0878681
Class: Disease or Syndrome

Score 0.3 or more (1):
CLCN5

Score 0.1 to 0.3 (1):
OCRL

Score below 0.1, mostly text-mined (21):
- LRP2 (LDL receptor related protein 2)
- CLCN4 (Cl-/H+ antiporter 4)
- CUBN (cubilin)
- ALB (albumin)
- AR (androgen receptor)
- CLC (Charcot-Leyden crystal galectin)
- CTSD (cathepsin D)
- DAB2 (DAB adaptor protein 2)
- EXT2 (exostosin glycosyltransferase 2)
- GH1 (growth hormone 1)
- NAGLU (N-acetyl-alpha-glucosaminidase)
- PHEX (phosphate regulating endopeptidase X-linked)
- RBP4 (retinol binding protein 4)
- SCN7A (sodium voltage-gated channel alpha subunit 7)
- SYP (synaptophysin)
- TFE3 (transcription factor binding to IGHM enhancer 3)
- CLDN16 (claudin 16)
- NBAS (NBAS subunit of NRZ tethering complex)
- CLTRN (collectrin, amino acid transport regulator)
- SHROOM4 (shroom family member 4)
- PHETA1 (PH domain containing endocytic trafficking adaptor 1)
